GO term: endosome membrane tubulation
Species: Sus scrofa
Database: Gene Ontology annotations
Description: A membrane tubulation process occurring in an endosome membrane.
Identifier: GO:0097750
Synonyms: endosomal membrane tubulation
Parent terms: is a endosome organization; is a membrane tubulation
Aspect: biological process
Evidence codes: IBA biological aspect of ancestor; IEA electronic annotation

Genes annotated directly (3):
- TMCC1 (transmembrane and coiled-coil domain family 1): involved in, IBA; IEA
- SNX1 (sorting nexin 1): involved in, IEA
- MICALL2 (MICAL like 2): involved in, IEA
